Gene group: LSm proteins (LSM)
Species: Homo sapiens
Database: HGNC gene groups
Identifier: HGNC group 1505
Parent terms: subgroup of tri-snRP complex

Members (14):
- LSM1 (LSM1 homolog, mRNA degradation associated)
- LSM10 (LSM10, U7 small nuclear RNA associated)
- LSM11 (LSM11, U7 small nuclear RNA associated)
- LSM12 (LSM12 homolog)
- LSM14A (LSM14A mRNA processing body assembly factor)
- LSM14B (LSM family member 14B)
- LSM2 (LSM2 homolog, U6 small nuclear RNA and mRNA degradation associated)
- LSM3 (LSM3 homolog, U6 small nuclear RNA and mRNA degradation associated)
- LSM4 (LSM4 homolog, U6 small nuclear RNA and mRNA degradation associated)
- LSM5 (LSM5 homolog, U6 small nuclear RNA and mRNA degradation associated)
- LSM6 (LSM6 homolog, U6 small nuclear RNA and mRNA degradation associated)
- LSM7 (LSM7 homolog, U6 small nuclear RNA and mRNA degradation associated)
- LSM8 (LSM8 homolog, U6 small nuclear RNA associated)
- NAA38 (N-alpha-acetyltransferase 38, NatC auxiliary subunit)
